Organism: Homo sapiens
Source: Harmonizome dataset Achilles Cell Line Gene Essentiality Profiles
Set type: cell line
Association: gene-cell line associations by sensitivity of cell line to gene knockdown
Measurement: relative cell proliferation

Increased fitness (164):
RBPJ, TRUB2, SOCS6, C19orf48P, CBX7, HPCA, SGPP1, REEP6, MMP8, LANCL1, HARS1, ARL1, MEF2A, PON1, SLC22A13, DTNB, MLKL, UVRAG, PHLPP1, PIAS4, ADAMDEC1, RNF146, SPINK6, CCKBR, IL17RC,
ANAPC2, RBP2, SNAPIN, ADGRF1, RXFP4, PPP2CA, LYN, DLG4, CKS2, TSHZ1, KCNJ2, AK1, DNAJC10, SCGB1A1, HCN3, PDE6B, ELF1, ATM, CES1, GK2, CETP, S100A3, KRT24, GABPB1, F9,
NTRK3, GOPC, SLC2A1, CYP4F22, FYN, ZNF714, CAPN12, PRKDC, IRF8, FURIN, ACTR3B, PTPRU, BDH2, ZBTB25, DFFA, BCL7A, PURA, RAC3, ALDH2, UBE2D3, MGAT4C, RGS1, COX6B2, SPSB1, ZNF347,
ACOX3, TMED7, MYBPH, NSD2, PNLIP, NRIP1, RIPK1, NUDT6, SLC4A2, FBLN1, HIC1, NQO1, PRSS35, M6PR, MRPS28, SPR, ADAMTSL4, IFNA2, UCK2, SEMA5A, COL13A1, PLPP2, BAG4, PTBP3, AIFM3,
UBL3, RNASE4, ABHD10, INA, MS4A6A, PLK2, GTF3C3, BCL2L2, GPR78, INPP4B, IL36A, ST8SIA2, ABHD14A, RASGEF1C, STX4, GJA1, ABCC5, SKI, FBN2, CXCR1, CPT1B, CERT1, IVD, PDP1, KIF13B,
POLR3G, NFATC2, PPA1, HSPA2, MAPK4, RPTOR, BAZ1B, ATXN7, AKR1C3, ESM1, ENPP5, PCDHAC1, ARID1A, TRIML1, INSM2, PPP2R2A, CD59, LPAR1, EED, LYPLAL1, LAD1, ZNF628, ARHGAP20, UBE2J2, TUBB2A,
IL16, EPHA7, ATP1B1, ITGA9, LRP4, FBXW2, ANAPC5, MTHFD1L, TPO, SLC34A3, DCHS2, ETFDH, XBP1, TRHR

Decreased fitness (219):
SLC35B1, FBXO5, COPB2, SLC3A2, ENSA, RNF141, PAK2, PAX8, TNPO2, KITLG, MGAT1, RPS12, PTPRC, RMC1, SLC39A7, EFCAB3, GFPT1, TPSD1, ARID1B, POLR2J, OGT, CCNG1, POM121C, MAX, GEN1,
KLK11, GJA4, NXF1, VPS28, CCNA2, IDS, LIN52, GRB2, AAK1, POFUT4, SUPT6H, HNRNPA1L2, GLYCTK, PUF60, ADAM29, ILF3, SUPT16H, SNW1, NSF, CDK2, MCM2, INTS4P2, CHD8, RPAP1, SOD1,
NUP160, INPP5K, CTR9, LSR, CCL7, IFNGR1, FOSL2, TUBGCP3, EGR1, COX7A1, PSMB1, GMPS, PEX12, ANKFY1, PSMA8, INTS4P1, CCNK, PSMD8, STON1, SEMA6D, CDC5L, WARS1, QARS, PRPF8, GNA11,
BNC2, SHC1, SLC7A2, MASTL, CARS1, NDUFAF1, DDX41, SRI, SON, ESPL1, LEO1, NUP153, PI4KA, CFLAR, NR4A3, RAB14, CACNG2, PSMA4, ZCCHC9, ZNF688, EEF1A1, IL9R, LARGE2, ZNF584, CWC22,
KIR3DL3, RANBP2, KIR2DS5, ZFP28, PI4KAP2, TONSL, GBX2, PI4KAP1, SIRT5, IRF2BPL, CKAP5, DPEP2, SLC7A5, RHOT2, CYP2A13, PPT2-EGFL8, BCR, SDR9C7, MCM5, CALCR, CASP8AP2, HES4, POLR2J4, ERVFRD-1, HS6ST1,
ARIH1, TESMIN, NAPG, HNRNPK, MRM3, POLR2I, PRPF3, TAS2R60, FBXW7, SSRP1, IGBP1, SCARF1, SF3B1, SPINK1, ACSL6, DICER1, PLRG1, CCNT1, ZBTB45, ISY1-RAB43, SENP3-EIF4A1, CSNK1E, SRRM1, PPP1R3A, BST1,
RRM1, SF3A1, INTS4, DDHD2, TAL1, KAT2A, BCORL1, RARRES1, ADH1A, H3-5, AP2S1, SSTR1, ZKSCAN1, RHOQ, EIF4A1, CDCA8, GPS1, HOXB6, VPS11, MCM4, PRPF31, SKIL, SMAD5, CAMK2G, VTI1A,
CLK2, PSMC5, VPS37A, CNOT4, TOPBP1, MYLIP, UBA1, OCM, BEGAIN, PSMD2, RTF1, RAC1, NUP98, SETBP1, USP54, TIGD6, ZNF655, PLEKHA5, RPS17, LONP1, CAND1, KIR2DS2, DDX5, SYT15, DNAJA3,
SRSF1, SKA2, ZNF160, LRCH4, GCNT2, DUS1L, KIR2DL2, BTF3, USPL1, SEPTIN3, CAPN5, CAPSL, PTER, ITGA3, LRRFIP1, PTPA, HARS2, NAPA, HGS

Set: EFE184
